Chlamydia trachomatis A/HAR-13: curated Gene Ontology annotations
Source: UniProt-GOA
Evidence codes: ISS sequence or structural similarity

protein deneddylation (biological process, GO:0000338)
- cdu1 (Deubiquitinase and deneddylase Dub1): involved in, ISS
- cdu2 (Deubiquitinase and deneddylase Dub2): involved in, ISS

protein deubiquitination (biological process, GO:0016579)
- cdu1: involved in, ISS
- cdu2: involved in, ISS

3-dehydroquinate synthase activity (molecular function, GO:0003856)
- aroB (3-dehydroquinate synthase): enables, ISS

cysteine-type deubiquitinase activity (molecular function, GO:0004843)
- cdu1: enables, ISS
- cdu2: enables, ISS

deNEDDylase activity (molecular function, GO:0019784)
- cdu1: enables, ISS
- cdu2: enables, ISS

transaldolase activity (molecular function, GO:0004801)
- tal (Transaldolase): enables, ISS

cytoplasm (cellular component, GO:0005737)
- aroB: located in, ISS

extracellular region (cellular component, GO:0005576)
- cdu1: located in, ISS
- cdu2: located in, ISS

periplasmic space (cellular component, GO:0042597)
- tolB (Protein TolB homolog): located in, ISS
